# TG(22:2(13Z,16Z)/22:1(13Z)/22:2(13Z,16Z))

Organism: Homo sapiens
Source: Harmonizome dataset HMDB Metabolites of Enzymes
Set type: metabolite
Association: protein-metabolite associations by manual literature curation
Measurement: association by literature curation

Genes (34):
- APOA1 (apolipoprotein A1)
- APOA4 (apolipoprotein A4)
- APOA5 (apolipoprotein A5)
- APOB (apolipoprotein B)
- APOC3 (apolipoprotein C3)
- APOE (apolipoprotein E)
- CD36 (CD36 molecule (CD36 blood group))
- CEL (carboxyl ester lipase)
- CES1 (carboxylesterase 1)
- CETP (cholesteryl ester transfer protein)
- CPT1A (carnitine palmitoyltransferase 1A)
- CPT1B (carnitine palmitoyltransferase 1B)
- CPT2 (carnitine palmitoyltransferase 2)
- DGAT1 (diacylglycerol O-acyltransferase 1)
- DGAT2 (diacylglycerol O-acyltransferase 2)
- LIPA (lipase A, lysosomal acid type)
- LIPC (lipase C, hepatic type)
- LIPE (lipase E, hormone sensitive type)
- LIPF (lipase F, gastric type)
- LIPG (lipase G, endothelial type)
- LPL (lipoprotein lipase)
- MGLL (monoglyceride lipase)
- MOGAT1 (monoacylglycerol O-acyltransferase 1)
- MOGAT2 (monoacylglycerol O-acyltransferase 2)
- MOGAT3 (monoacylglycerol O-acyltransferase 3)
- MTTP (microsomal triglyceride transfer protein)
- P4HB (prolyl 4-hydroxylase subunit beta)
- PLB1 (phospholipase B1)
- PNLIP (pancreatic lipase)
- PNLIPRP1 (pancreatic lipase related protein 1)
- PNLIPRP2 (pancreatic lipase related protein 2 (gene/pseudogene))
- PNPLA3 (patatin like domain 3, 1-acylglycerol-3-phosphate O-acyltransferase)
- PNPLA4 (patatin like domain 4, phospholipase and triacylglycerol lipase)
- SLC27A1 (solute carrier family 27 member 1)

Link: http://www.hmdb.ca/metabolites/HMDB54471
